ZNF274 (zinc finger protein 274)
Homo sapiens, ChEA3 tissue library, adipose

Content: genes co-expressed with the factor in samples of this tissue

Co-expressed genes (300):
SECISBP2, SETDB1, ZNF841, ZNF75D, ZBTB40, ZNF875, TEP1, PEX1, GAB3, HEATR5B, PRPF3, TARBP1, ZNF776, BTAF1, INPP4A, DDX24, MCM9, ZNF549, YTHDC2, CXorf38, ZNF418, ZNF136, ZNF514, RAF1, NFRKB,
ZMYM6, ATG2B, ZNF275, RP11-632K20.7, SMYD4, AVL9, ZNF700, RRN3P1, KDM4C, ADPGK, ELP1, ZNF197, ZKSCAN8, PAN2, ZNF224, GPRASP1, NAA16, ALPK1, SCAND2P, FBXO38, ZNF133, CYLD, SPG11, ZNF846, PTK2,
PHF7, INTS4, TRMT2B, SP1, TTC21B, RBM5, AGK, STRADA, ZNF304, KDM3B, DDX55, ADAR, INTS3, CFAP70, ZNF227, DELE1, DICER1, ZFYVE26, CC2D1B, ZNF160, ZNF529, POLR3E, NLRP1, KRABD2, IKBKB,
ZNF789, LONP2, ZNF417, ZNF24, ENTPD4, PCF11, WDR11, CRCP, TMED8, FOXJ3, PDE8A, ZSCAN25, SFPQ, AKAP8, DDX17, C2CD2, RELCH, HP1BP3, DTX4, CARD6, PCYT1A, ZNF621, ZBTB11, SETD4, ANGEL2,
MRRF, ZNF45, NUP107, ZNF780B, TMEM131L, LSG1, ZNF544, UBE4A, RBM19, TADA2A, ZXDC, AGTPBP1, ZNF587B, LAMA3, KLF10, USP13, REV1, TRAF1, WDR55, PIKFYVE, NRDE2, PPM1K, ZNFX1, IST1, KANSL1L,
CNTRL, ZNF736, DENND6A, DNHD1, NOD1, GTPBP10, CCNT1, KANSL3, PAG1, MINDY1, RRP8, ZNF266, ZNF263, AKNA, TTF2, UNC13B, CLASP2, MCC, THOC5, ZNF649, PRKX, ZNF587, EP400P1, ESYT2, AP000347.2,
ZNF461, THUMPD1, TRIM39, KLHL3, OSBPL2, PAXBP1, QTRT2, KHNYN, LBR, GPATCH2L, SYNRG, MTOR, TRAPPC10, MAPKAPK5, TARS3, TTC17, EIF4EBP2, POGK, CYP4F12, DCAF8, ZNF195, GON4L, RPAIN, PDCD6IP, ERCC5,
CPD, RGL4, ENOSF1, RNMT, CMTR1, RIPK1, CLCC1, ATE1, SART3, PIGL, AP4B1, ASXL1, ZSWIM5, AASS, ZBTB21, BRAF, NUP160, CEP95, SLC9A8, ZNF394, ZNF250, NCBP3, ZNF431, ZNF135, ADNP2,
ZNF264, ZNF211, CCDC191, XPO4, MACROH2A1, ZNF18, ZNF799, TDRD3, ZNF182, INO80D, MDM4, DENND11, EXOC8, STAG3, SMU1, RBSN, EML4, PLEKHA7, CCDC85C, CSAD, PPP6R3, MSS51, SS18L1, WDR19, TENT4A,
RBAK, ZCWPW1, EIF2B5, ZNF530, RASA2, MLKL, NECAP1, ZFP14, ZFP28, ZNF33A, ITFG2, ZNF7, CUBN, SAMD8, THOC1, NKTR, AP1G1, GALC, RMP64, EFCAB13, AGO4, SPAG9, PPM1D, ZNF671, ZMAT1,
OGA, TANC1, STK10, EEF2K, TNPO3, SELP, ZNF236, ARFGAP2, HIPK3, USP47, ZNF140, TRMT10B, CTD-2245F17.3, DUSP16, CCT6A3P, ZNF852, ZNF17, NR2C2, DCP2, FUBP1, ZNF225, USP31, SASH1, LONRF3, CASP10,
TENT2, MTMR3, PARP6, PASK, GATAD1, MBTD1, FYRD1, GNE, AFAP1L1, TAF8, ECPAS, APOL6, PAFAH2, EIF4B, MYO5C, N4BP2L2, CDK13, ZNF189, CTPS2, CACUL1, CALCOCO2, SLC7A6, RIMKLB, ZNF235, RRN3
